GO term: regulation of endoplasmic reticulum stress-induced neuron intrinsic apoptotic signaling pathway
Species: Homo sapiens
Database: Gene Ontology annotations
Description: Any process that modulates the frequency, rate or extent of an endoplasmic reticulum stress-induced neuron intrinsic apoptotic signaling pathway.
Identifier: GO:1903381
Synonyms: regulation of ER stress-induced neuron intrinsic apoptotic signaling pathway; regulation of neuron intrinsic apoptotic signaling pathway in response to endoplasmic reticulum stress
Parent terms: is a regulation of neuron apoptotic process; is a regulation of endoplasmic reticulum stress-induced intrinsic apoptotic signaling pathway
Regulates: regulates neuron intrinsic apoptotic signaling pathway in response to endoplasmic reticulum stress
Child terms with annotated genes: negative regulation of endoplasmic reticulum stress-induced neuron intrinsic apoptotic signaling pathway (2)
Aspect: biological process
Evidence codes: IGI genetic interaction; ISS sequence or structural similarity

Genes annotated directly (2):
- APP (amyloid beta precursor protein): involved in, IGI with ComplexPortal:CPX-1134 (occurs in cerebral cortex neuron; part of cellular response to amyloid-beta) PMID:23921129
- FCGR2B (Fc gamma receptor IIb): involved in, ISS (part of cellular response to amyloid-beta) PMID:23921129

Further genes annotated to more specific terms (2):
PRKN HYOU1
